microRNA set: sodium:proton antiporter activity (GO:0015385)
Species: Mus musculus
Database: miEAA, GO Annotations indirect mature

microRNAs (14):
mmu-miR-297a-5p, mmu-miR-541-5p, mmu-miR-9-5p, mmu-miR-758-3p, mmu-miR-7b-5p, mmu-miR-19b-3p, mmu-let-7b-5p, mmu-miR-1199-5p, mmu-miR-15a-5p, mmu-miR-340-5p, mmu-miR-301b-3p, mmu-miR-124-3p, mmu-miR-26a-5p, mmu-miR-181a-5p
